GPR150 (Homo sapiens): relations recorded in MSigDB transcription factor motif sets

GPR150 has its expression controlled by ETS1; ETS2; FOXA1; HOXA4; JUN; STAT5A; STAT6.